# post-translational protein modification

Organism: Homo sapiens
Source: Harmonizome dataset GO Biological Process Annotations 2025
Set type: biological process
Association: gene-biological process associations from curated gene annotations
Measurement: association by literature curation

The process of covalently altering one or more amino acids in a protein after the protein has been completely translated and released from the ribosome. (Gene Ontology, GO_0043687)

Genes (49):
- ATG5 (autophagy related 5)
- AURKB (aurora kinase B)
- BAZ1B (bromodomain adjacent to zinc finger domain 1B)
- CCNA2 (cyclin A2)
- CDK2 (cyclin dependent kinase 2)
- COPS5 (COP9 signalosome subunit 5)
- DCAF1 (DDB1 and CUL4 associated factor 1)
- DSCC1 (DNA replication and sister chromatid cohesion 1)
- ESCO1 (establishment of sister chromatid cohesion N-acetyltransferase 1)
- ESCO2 (establishment of sister chromatid cohesion N-acetyltransferase 2)
- FAM20C (FAM20C golgi associated secretory pathway kinase)
- FN3K (fructosamine 3 kinase)
- FN3KRP (fructosamine 3 kinase related protein)
- HLCS (holocarboxylase synthetase)
- JAK2 (Janus kinase 2)
- MAP3K12 (mitogen-activated protein kinase kinase kinase 12)
- PADI4 (peptidyl arginine deiminase 4)
- PARP1 (poly(ADP-ribose) polymerase 1)
- PARP10 (poly(ADP-ribose) polymerase family member 10)
- PARP11 (poly(ADP-ribose) polymerase family member 11)
- PARP12 (poly(ADP-ribose) polymerase family member 12)
- PARP14 (poly(ADP-ribose) polymerase family member 14)
- PARP15 (poly(ADP-ribose) polymerase family member 15)
- PARP16 (poly(ADP-ribose) polymerase family member 16)
- PARP2 (poly(ADP-ribose) polymerase 2)
- PARP3 (poly(ADP-ribose) polymerase family member 3)
- PARP6 (poly(ADP-ribose) polymerase family member 6)
- PARP8 (poly(ADP-ribose) polymerase family member 8)
- PARP9 (poly(ADP-ribose) polymerase family member 9)
- PKN1 (protein kinase N1)
- PRKCD (protein kinase C delta)
- RBX1 (ring-box 1)
- RHBDD1 (rhomboid domain containing 1)
- RNF7 (ring finger protein 7)
- RPS6KA4 (ribosomal protein S6 kinase A4)
- RPS6KA5 (ribosomal protein S6 kinase A5)
- SENP8 (SUMO peptidase family member, NEDD8 specific)
- STT3A (STT3 oligosaccharyltransferase complex catalytic subunit A)
- STT3B (STT3 oligosaccharyltransferase complex catalytic subunit B)
- SUMF1 (sulfatase modifying factor 1)
- TNKS (tankyrase)
- TNKS2 (tankyrase 2)
- TPST1 (tyrosylprotein sulfotransferase 1)
- TTL (tubulin tyrosine ligase)
- UBA3 (ubiquitin like modifier activating enzyme 3)
- UBE2F (ubiquitin conjugating enzyme E2 F (putative))
- UBE2M (ubiquitin conjugating enzyme E2 M)
- UCHL3 (ubiquitin C-terminal hydrolase L3)
- ZC3HAV1 (zinc finger CCCH-type containing, antiviral 1)

Link: http://amigo.geneontology.org/amigo/term/GO:0043687
